# PMC3166463__F3

Organism: Homo sapiens
Source: Harmonizome dataset PFOCR Pathway Figure Associations 2024
Set type: pathway
Association: protein-pathway associations extracted from figures in published literature
Measurement: association by literature curation

Innate immune signalling at the mitochondria (Pathway Figure Optical Character Recognition, )

Genes (10):
TRAF6, IRGM, MAVS, NLRP3, IL16, NLRX1, TLR1, TLR4, TLR2, ECSIT

Study: PMC3166463
Link: https://pfocr.wikipathways.org/figures/PMC3166463__F3.html
